Gene set: microcephalic osteodysplastic primordial dwarfism, type ii
Species: Homo sapiens
Database: Harmonizome dataset OMIM Gene-Disease Associations
Description: Microcephalic osteodysplastic primordial dwarfism type II (MOPDII) is a form of microcephalic primordial dwarfism (MPD; see this term) characterized by severe pre- and postnatal growth retardation, with marked microcephaly in proportion to body size, skeletal dysplasia, abnormal dentition, insulin resistance, and increased risk for cerebrovascular disease. (Orphanet Rare Disease Ontology, Orphanet_2637)
Link: http://www.omim.org/entry/210720
Set type: phenotype
Association: gene-phenotype associations by literature evidence for phenotype-causing gene mutations
Measurement: association by literature curation

Genes (1):
PCNT
